# ZNF195 (zinc finger protein 195)

Organism: Homo sapiens
Source: ChEA3 tissue library, muscle
Content: genes co-expressed with the factor in samples of this tissue

Co-expressed genes (300):
ZNF93, ZNF43, ZNF708, ZNF254, MPHOSPH9, ZNF649, ZNF107, ZNF92, ZNF486, CEP295, TYW5, ZNF85, DNAJC2, ZNF141, NIPBL, ZNF626, SCAF11, ZNF682, ZNF675, ZC3H14, ARID2, ZNF714, PTPN2, ZNF121, CCDC66,
ZBTB35, PPHLN1, DDX52, CCNT2, BDP1, SRSF12, ZNF28, RSF1, CRLF3, ZNF430, ZNF737, ZNF701, USP37, TCERG1, PAPOLG, MRPL42, TRNT1, ZNF326, BPTF, WDR12, ATF7IP2, ZNF624, ZNF431, ZNF100, ZMYM5,
KIN, CSPP1, TRIM33, CENPC, MYSM1, ZNF614, SANBR, ZNF678, NPAT, DICER1, NUP35, NAA25, ESCO1, ZNF620, MED17, FAM161A, ZNF644, ZNF138, SPECC1, RRP15, ZNF234, ZNF253, STRBP, USP45, QSER1,
TPR, ZNF595, TEX10, PPIG, POU2F1, ZFP82, ZNF721, SRFBP1, KRABD5, ZNF660, ZNF320, CNOT2, ATF7IP, PHF3, LCORL, CEP95, ZNF440, ZNF321P, REST, RANBP17, USP49, KIAA1958, ZNF548, GAPVD1, SLK,
MCPH1, ANKRD17, RP11-255H23.2, SCLT1, ZNF826P, CWC22, ZNF124, EPB41L4A, ZNF260, ZNF8, PHIP, CHD7, DDX18, MTERF1, PRRC2C, ZNF529, TRAPPC2, TSEN2, WNK3, PIAS1, BAZ2B, ZMYM6, PHF14, CCDC186, ZNF813,
ERCC6L2, ZNF615, DDX10, CCNT1, IFT88, PGGT1B, ZNF611, PZP, BOD1L1, ZDBF2, MAK, ZNF90, NUCLEOLINP1, EDRF1, RSBN1L, TJP1, ZNF292, HNRNPRP1, ATG10, SHPRH, HDIP1, EMSY, NUP42, RP11-33B1.1, SLC4A5,
ATAD2B, LRRTM3, MCM8, SENP1, TMEM161B, ALMS1, RBM41, ZNF616, GCC2, WAPL, ZNF876P, ZNF549, ZNF808, PLEKHA3, PARP11, INIP, LARP4, AFG2A, LLPH, THAP6, LCN15, GNL2, BTF3L4, TRMT10B, IFT81,
RBM28, KIF21A, DMTF1, MTPAP, RP11-820K3.2, KRIT1, ZNF587, LINS1, CLEC2D, NAPG, ZNF382, ZNF674, PTBP2, KLRG1, ATRX, GDAP2, CFAP221, NEMF, IFNW1, CCNJ, AC073333.1, GGNBP1, FGD6, SMIM8, C6orf163,
TMEM170A, YAF2, FAM135A, RBAK, ANKRD36B, AKAP5, FBXO22, CCDC62, MTHFD2L, ZNF557, NAA15, LCOR, GTPBP10, UTP23, ZNF200, ATP6V0A2, UBE3D, ZNF480, PAAF1, APC, RP11-503N18.5, DHX36, GTF2IP7, ZNF681, THOC1,
ZNF570, CEP97, MATR3, MTX3, SENP5, FIGN, TAS2R18P, RPS2P44, HSD17B7, EPC1, DZIP3, SPMIP5, FLVCR1, LHFPL5, ZNF850, MLLT10, UBE2V1P1, TRMT11, RP5-1063M23.3, ZFP42, E2F5, ZNF44, DDI2, ARID4B, SEC14L6,
OFD1P17, ZNF789, CEP57L1, SETD2, PRP4K, FAM133B, PHACTR4, ANKRD12, RP11-52B19.10, PTPN7, GEN1, PDCD6IPP2, MGA, ZNF283, RNF222, C9orf85, PSMD10P1, HTR3B, CTD-2010I16.1, NAA35, PSTK, PHACTR3, U2SURP, ZBTB37, ZFYVE16,
POU5F1B, ZNF35, EYA3, CTDSPL2, TAS2R15P, MALT1, GOLGB1, CFL1P1, CTD-2339M3.1, RP11-484L7.2, RP11-453N18.1, NVL, ZNF507, SMC6, AGO3, NETO1, SSBP2, USP34, BBIP1, SLC25A53, KRR1, TRIP11, PPP6R3, LIN54, PRR14L
